protein-disulfide reductase [NAD(P)H] activity
Arabidopsis thaliana, Gene Ontology annotations

Catalysis of the reaction: protein-dithiol + NAD(P)+ = protein-disulfide + NAD(P)H + H+.

Identifier: GO:0047134
Synonyms: protein disulfide reductase (NAD(P)H) activity; protein-disulfide reductase (NAD(P)) activity
Parent terms: is a protein-disulfide reductase activity; is a oxidoreductase activity, acting on a sulfur group of donors, NAD(P) as acceptor
Child terms with annotated genes: thioredoxin-disulfide reductase (NADPH) activity (8)
Aspect: molecular function
Evidence codes: IBA biological aspect of ancestor; IDA direct assay; IEA electronic annotation

Genes annotated directly (7):
- AT1G60420 (DC1 domain-containing protein): enables, IEA
- AT4G31240 (protein kinase C-like zinc finger protein): enables, IEA
- AT5G15802 (chaperone): enables, IDA PMID:28572458
- AT5G42850 (Thioredoxin superfamily protein): enables, IEA; IBA
- EDA3 (DnaJ/Hsp40 cysteine-rich domain superfamily protein): enables, IBA
- TRX z (Thioredoxin z): enables, IDA PMID:20511297
- YUC6 (Flavin-binding monooxygenase family protein): enables, IDA PMID:26314500

Further genes annotated to more specific terms (6):
GR, GR1, NTRA, NTRB, NTRC, SELT
